Set: Human papillomavirus type 72b E2 protein (gene: E2)
Species: Homo sapiens
Database: Enrichr library Virus-Host PPI P-HIPSTer 2020
Set type: human proteins that interact, or are predicted to interact, with a virus or viral protein
Resource: http://phipster.org/

Genes (69):
YWHAG, ITGA4, NUCLEOLIN, GSK3B, RBM25, BRD4, TRIM28, FN1, DYNLL1, DIDO1, TIAL1, YWHAQ, SRC, ARHGEF4, GABARAP, KIR3DS1, SFN, ELAVL1, YWHAE, U2AF2, BAG3, ATM, UBD, YWHAZ, DIAPH1,
ENAH, SYVN1, BRDT, PABPC1, MSN, DAZAP1, VARS1, EGFR, SF3B4, RPL24, EVL, LILRB2, TARS1, LRRK2, FASLG, CSNK2A1, HNRNPR, B2M, SYNCRIP, STAT3, LILRB1, HNRNPA3, HSP90AA1, VCPIP1, FMNL1,
PFAS, HNRNPA2B1, EZR, ESR1, SRPK2, CDK2, ARHGEF11, SART3, CD8A, EP300, RBMY1E, YWHAH, CTNNB1, DAAM1, VCAM1, STAT1, GRB2, APP, YWHAB
